Gene list: mmu-miR-325-3p
Species: Mus musculus
Database: Enrichr library miRTarBase 2017
Set type: experimentally supported targets of a microRNA
Resource: http://mirtarbase.mbc.nctu.edu.tw/

Genes (22):
Atp11b Cd69 Hlf Ephx3 Epyc Esf1 Frem3 Gemin8 Gjb2 Hsd17b1 Kif1c Klk8 Arc Ppm1k Prr11 Ptprd Rinl Set Stard6 Taok3 Trhr Wdr12
